NCI-H1882
Homo sapiens, Harmonizome dataset Klijn et al., Nat. Biotechnol., 2015 Cell Line Gene CNV Profiles

disease: carcinoma; small cell lung cancer (lung primary) (Cell Line Ontology, CLO_0008028)

Set type: cell line
Association: gene-cell line associations by copy number variation of gene across cell lines
Measurement: copy number variation by microarray

High copy number (1101):
FCRL2 FCRL3 FCRL4 YY1AP1 GON4L TNN MSTO1 PDIA3P1 FCRL5 PRKAB2 MSTO2P DAP3 FMO5 KIAA0040 GPA33 STYXL2 LINC00626 DPT MIR557 LOC100505918 TBX19 ANKRD36BP1 ILDR2 FLG XCL1
CHD1L MRPS14 MAEL MPC2 CACYBP COP1 ADCY10 ATP1B1 SNORD47 SNORD81 SNORD80 ZBTB37 RC3H1 SNORD79 GAS5-AS1 SNORD44 SERPINC1 GAS5 SNORD77 SNORD74 SNORD75 SNORD78 SNORD76 DARS2 PAPPA2
XCL2 C9orf72 ASH1L-AS1 POU5F1P4 ASH1L ETV3L PGLYRP4 UCK2 RABGAP1L CYCSP52 ETV3 POU2F1 PGLYRP3 METTL18 SELP SELL SELE SMOC2 ARHGEF11 PRRC2C FMO2 LINC00624 NME7 LOC154449 F5
DLL1 THBS2 FAM120B MIR4644 LOC100127910 PRRX1 MIR1295A MIR1295B FMO3 PSMB1 CENPL TNFSF4 LOC100506023 KLHL20 LOC730159 ANKRD45 PRDX6 SLC9C2 FIRRM PDCD2 TBP MGST3 LOC400794 LRRC52 TADA1
FMO9P POGK C1orf105 PIGC LOC100505991 SLC19A2 LPAL2 SLC22A3 LMX1A LOC440700 LOC100147773 TMCO1 ALDH9A1 LINC01142 GORAB TNFSF18 FASLG MYOC SCARNA3 RXRG LPA TDRD10 CHRNB2 UBE2Q1 ADAR
SHE IL6R S100A9 SCYL3 NTMT2 MIR3119-1 MIR3119-2 MIR4466 SLC27A3 LOC343052 MROH9 PRKN LOC643623 HEBP2 PACRG-AS1 TBC1D32 AFDN-DT TNR HEY2 ARID1B DKFZp451B082 POGZ NHSL1 UNC93A MIR1913
NOS1AP ACKR1 CADM3 FCER1A OR10J3 CADM3-AS1 OR10J1 FCGR2B FCRLA GPR52 APTX LOC100287632 GJA1 OLFML2B MCM9 MIR4654 FAM184A ASF1A ATF6 FMO6P CCDC181 BLZF1 FCRLB DUSP12 CCR6
SUCO RNASET2 CEP43 MIR3939 TCP10L2 SDIM1 VLDLR-AS1 ZDHHC14 GPR31 DNAJA1 SMU1 OR10J5 LAGE3P1 FCGR2A FCGR3A HSPA6 RGS4 MIR548B MIR3145 PDE10A RFX6 SPRR4 MIR214 DNM3OS MIR3120
MIR199A2 SPRR1A B4GALT1 TUSC1 SNORA33 SNORD101 SNORD100 RPS12 SLC18B1 KIFAP3 DYNLT1 TMEM181 VNN3P SPRR2F VNN2 IVL SMCP RGS5 DNM3 C6orf118 VNN1 TAAR3P TAAR1 TAAR2 PBOV1
TRAF3IP2 TTLL2 NUF2 SLC60A2 TRAF3IP2-AS1 SLC16A10 ARFGEF3 REV3L ISL1 LOC642366 SASH1 PTPRK SCNM1 CLVS2 TIPE2 TNFAIP8L2-SCNM1 LYSMD1 VPS72 TMOD4 PSMD4 RFX5 LOC100507670 ZNF687 PIP5K1A PI4KB
TXLNB MIR548H5 PSMB4 SYTL3 RFPL4B AFDN PRR18 LOC441179 NCOA7 SELENBP1 LINC01558 PLAA LRRC19 TMEM242 FNDC1 ATP8B2 AQP10 INTS3 CENPW AGPAT4 TAGAP CDKN2B-AS1 HGC6.3 IFT74 LOC441167
RSPH3 DCBLD1 GOPC LINC02901 NUS1 VGLL2 ROS1 RPL31P11 GPRC6A FAM162B LAMA2 UBAP2L KIF25-AS1 FYN HAX1 AIM2 IFI16 OR6N1 OR6N2 SPTA1 OR6K6 OR6K3 CEP85L LOC285762 SLC35F1
RWDD1 RSPH4A PYHIN1 PLN BRD7P3 OR10Z1 OR6P1 OR10X1 OR6K2 KPNA5 ZUP1 CALHM6 CALHM4 CALHM5 TRAPPC3L MARCKS MROCKI PLG CAAP1 MIR3692 HS3ST5 HDAC2 MAN1A1 SLC39A1 CRTC2
LINC02880 DENND4B ENPP1 RPF2 MNDA LCE6A IGFBPL1 ALDH1B1 KIF25 MIR588 GTF3C6 TMEM215 CRP MIR556 C1orf226 SPATA46 APCS RAB13 JTB NKAIN2 CREB3L4 RPS27 RNF217 FCGR2C AGPAT4-IT1
RNVU1-7 NBPF11 SEMA6C THEMIS OR10T2 MAP3K4 FRMD1 LINGO2 TULP4 TRDN LOC729658 EPM2A OSTCP1 EZR MIR3918 LCE1B LCE1A LCE1F KPRP LCE1D LCE1E LCE1C GPHRA KPLCE LCE5A
CRCT1 CCDST FLG2 CRNN TAAR6 TAAR5 DSE TAAR9 TAAR8 SYNJ2-IT1 SPRR3 SYNJ2 SMPDL3A STX7 ELAVL2 CDC42SE1 MLLT11 RPTN LOC100131107 S100A11 TCHHL1 TCHH GABPB2 CCN6 RNF217-AS1
KIAA0408 LAMA4 GSTM2P1 TRMT11 MTCL3 HDDC2 CITED2 TCP10L3 ARHGAP18 FAM229B TUBE1 LTAP1 MIR190B CFAP141 TPM3 NT5DC1 COL10A1 LOC729995 SHPRH FRK FBXO30 TPI1P3 SERAC1 GTF2H5 LOC100507557
LOC401286 TEK OR6Y1 OR10R2 OR10K1 LINC01277 TSPYL1 OR10K2 MIR3144 PKIB SERINC1 HSF2 RSPO3 MOB3B PPIAL4A NBPF8 LOC730257 LINC00623 VLDLR SH2D1B LOC100506422 FABP7 SRGAP2B ACO1 LIX1L
RNF115 PDZK1 CD160 ITGA10 PEX11B RBM8A ANKRD34A GNRHR2 TXNIP ANKRD35 PIAS3 NUDT17 POLR3GL HJV POLR3C KATNBL1P6 RIGI TAF1L SPRR2A SPRR2E SPRR2B TSPYL4 LCE2A LCE4A LCE2C
LCE2B LCE2D EQTN REXO6P ZDHHC21 TMEM244 MIR876 LOC100505824 HYDIN2 NBPF12 LINC01013 KCNN3 C1orf56 MIR548AJ1 ANXA9 MINDY1 PRUNE1 BNIPL SNX9 SPRR1B LOC285740 HINT3 CDKN2B TPD52L1 ECHDC1
FCGR3B HSPA7 MAP7 LORICRIN PRR9 S100A10 RNF146 CERS2 LELP1 SPRR2G SPRR2C VPS45 CDKN2A IFNK C6orf58 LOC100132057 LINC01138 MIR5087 SLC35D3 PEX7 CDKN2A-AS1 THEM4 RUMY4 PPIAL4G FAM220BP
FAM95C SFT2D1 HRNR MAP3K5 FAM201A ANKRD18A LCE3E DMRTA1 ACP6 BCL9 LCE3D LCE3A LCE3B LCE3C MTFR2 NDUFB6 TOPORS TZMP1 GJA8 GJA5 MOXD1 MIR873 LOC728989 PDE4DIP CCN2
MAP1LC3BP1 BCLAF1 LINC01239 ACER2 LOC731605 RPS6 RPS6KA2 GPHRB LOC284561 NBPF9 NHEG1 IL20RA EYA4 DMRT2 ADAMTSL1 PERP SH3GL2 PDE7B TBPL1 TCF21 SLC2A12 LINC01312 LINC00326 NUP210L TARID
SAXO1 IFNA1 MIR31HG LOC100507406 ALDH8A1 IFNE MIR31 LOC100130476 FCRL1 TNFAIP3 SETDB1 IL22RA2 DENND4C OLIG3 HYDIN IFNGR1 PLIN2 MTAP MIR5698 CIART C1orf54 PLEKHO1 CA14 APH1A ANP32E
GATAD2B PFN1P2 MRPS21 SPRY3 PLCB4 SLC24A2 UHMK1 PRPF3 IFNA6 IFNA17 THEM5 IFNA14 KLHL9 IFNA22P IFNA2 IFNA5 IFNA13 IFNA8 IFNA7 IFNA4 IFNA10 IFNA16 LOC644135 HBS1L LINC01010
MIR3662 RPRD2 HMGA1P7 SGK1 IFNB1 HACD4 IFNW1 IFNA21 RRAGA AHI1-DT MIR3152 SPRR2D LINC00574 SCARNA8 WDR27 HAUS6 CNTLN PACRG NPR1 AHI1 MIR4473 IL9R LOC100508175 VAMP7 FMO1
TARS2 SMARCA2 LOC653513 BTBD3 MYB KCNV2 MIR548A2 MLLT3 LINC01242 LOC648570 RAP1BP1 MGC24103 STXBP5-AS1 FOCAD TTC39B BNC2 MPZL1 CA9 GBA1 CCDC107 SIT1 RMRP ARHGEF39 MIR491 MIR4474
RUSC1 PUM3 ECM1 FALEC DCAF6 DOCK8-AS1 CLK2 ENTREP3 SCAMP3 PKLR HCN3 FDPS RUSC1-AS1 ZNG1A WASHC1 DDX11L5 FAM138C MIR1302-9 FOXD4 ENSA NBPF14 MTX1 GBA1LP LOC100510710 THBS3
PLCB1 LINC00687 TESK1 MIR4667 CD72 UNC13B ADAMTSL4 MCL1 MIR4257 MIR92B MUC1 IQGAP3 LMNA SEMA4A RFX3 SLC25A44 DSERG1 PMF1 PMF1-BGLAP ATP8B5P PEA15 CASQ1 CER1 FREM1 SNAPC3
MEX3A PSIP1 TTC24 CCDC171 DMAC1 LOC100506331 NAXE LURAP1L GLIS3 RUSC2 TRIM46 BGLAP RNU6-14P MIR3658 CIMIP2B RCSD1 RAB25 PPIAL4C LINC00869 FAM231D LOC642441 TIPRL PAQR6 GLMP TMEM79
SMG5 VHLL TSACC CCT3 MIR555 LAMTOR2 UBQLN4 GPATCH4 BCAN NES HAPLN2 MEF2D ATP1A4 ATP1A2 IGSF8 KCNJ9 KCNJ10 METTL13 GPR161 SFT2D2 NTRK1 INSRR NCSTN DCAF8 NHLH1
LOC389705 ARNT CTSK COPA MIR921 MIR1255B2 MIR9-1HG SUMO1P3 LOC100287049 PEX19 LOC388692 LOC645262 LOC100293748 RNU105B MIR9-1 SEC22B FCGR1CP LOC100128751 INSL6 RLN1 LOC100505515 CRABP2 FAM78B KRTCAP2 PEAR1
GLIS3-AS1 SH2D2A MRPL24 FCER1G PRCC NDUFS2 ADAMTS4 HDGF VANGL2 LRRC71 MIR765 RHBG MPDZ B4GALT3 IKBKB INSL4 NFIB TYRP1 RLN2 DPM3 POLB LINC00583 CD247 DKK4 SSR2
SLC50A1 METTL25B UFC1 USP21 PPOX APOA2 MIR5187 DUSP23 FCRL6 TOMM40L PIGM ISG20L2 MIR486-1 LINC01235 NUDT4B NOTCH2NLA JAK2 SLAMF8 H2BC21 H2AC21 H2AC20 SNAP25 NIT1 DEDD TAGLN2
IGSF9 H3C13 H3C14 H4C14 H2AC18 CFAP45 H2BC20P H3C15 H4C15 H2AC19 SV2A BOLA1 MTMR11 SF3B4 LINC01133 SLAMF9 SNHG28 CREG1 VSIG8 PYGO2 SHC1 CKS1B MIR4258 PBXIP1 LENEP
FLAD1 OTOR H2BC18 SLC20A2 AK3 ARHGEF2 PMVK NBPF10 ZBTB7B RNVU1-18 JAG1 VDAC3 SNRPB2 GPAT4 CTSS DCST2 SLAMF7 FCGR1A ANK1 EFNA1 TMX4 PFDN2 ERMP1 CFAP126 KLHDC9
NR1I3 NKX6-3 SLAMF6 NECTIN4 DCST1 LOC100505666 LY9 GINS4 VAMP4 SYT11 GOLPH3L RXFP4 GOLGA7 LINC00242 LOC645166 S100A4 S100A3 S100A2 CHRNA6 CHRNB3 PLAT NBPF15 S100A5 EFNA3 KIRREL1
CD244 ARHGAP30 ADAM15 S100A6 AP3M2 PPIAL4E PPIAL4F FLJ37786 S100A16 EFNA4 CD84 FMO4 TOP1P1 SLAMF1 ANKEF1 HORMAD1 KIRREL1-IT1 LOC646268 CD1A CD48 S100A14 S100A13 S100A1 S100A7 CD1C
USF1 ITLN2 PCP4L1 ITLN1 MIR1273C S100A7P3 S100A7A S100A8 ILF2 CHTOP SNAPIN F11R PPIAL4D TSTD1 S100A12 CD1D OTUD7B CD1E CD1B MPZ SDHC KHDC4 SNORA80E SCARNA4 RIT1
KAT6A CD5L SMIM19 RIIAD1 GLDC ADGB SNX27 CELF3 ASTN1 TUFT1 MIR554 CGN TDRKH MRPL9 LINGO4 RORC PAK5 C2CD4D LOC100132111 DOCK8 KDM4C CDC37L1 RIC1 L3MBTL3 SLX4IP
SNAP25-AS1 PLGRKT PDZD2 NPR3 MTMR12 KANK1 TSG1 FLJ32255 LOC730974 MIR4279 ZDHHC18 PIGV SLC9A1 TMEM102 LINC00473 SFN GPN2 LOC153684 LOC100132356 ARID1A LOC648987 FGF11 EPHA7 LOC100506639 C5orf22
ANXA2R GPATCH3 ZFR SPEM1 SPEM2 MIR579 NR0B2 TRNP1 OSTCP2 KDF1 TENT5B ZBTB35 NUDC SCARNA1 LOC646719 NLGN2 NIM1K CAPSL NIPBL WDTC1 PPP1R8 CPLANE1 RPA2 MIR580 GRIK2
THEMIS2 FCN3 LMBRD2 TARS1 LOC340113 NUP155 CNKSR1 CATSPER4 ZNF593 SMPDL3B SUB1 MAP3K6 MIR2113 LOC100506406 GDNF GOLPH3 CD164L2 MIR4643 FAM76A XKR8 STX12 SYTL1 UGT3A1 FAM110D UGT3A2
TMEM256 RHD GPR3 MIR1976 PTPRD TMEM256-PLSCR3 SPEF2 WDR70 CEP85 MMS22L CDH19 TMEM267 IL7R RPS6KA1 PDIK1L PLSCR3 SKP2 PTAFR IFI6 HMGN2 TMEM222 RNU6-48P LOC644961 WASF2 SH3BGRL3
DNAJC8

Low copy number (502):
ZSCAN10, MMP25, TSNARE1, LOC100507419, HCFC1R1, LOC100128770, BICDL2, THOC6, CLDN9, CLDN6, PRSS33, TNFRSF12A, PRSS21, PRSS41, ELOB, ZG16B, GREP1, PAQR4, PKMYT1, KREMEN2, LINC00051, MIR4472-1, FLYWCH1, LY6H, GPIHBP1,
DENND3, FLYWCH2, PRSS22, PRSS30P, ADGRB1, SLC45A4, ZNF213, ZNF205-AS1, ZNF205, ZNF213-AS1, CASP16P, AGO2, COL22A1, MROH5, LINC01300, KCNK9, GPR20, PTP4A3, FAM135B, DFFA, PEX14, ZFAT, SPSB1, KCNQ3, LOC100131910,
ST3GAL1, CLSTN1, LOC645010, FAM41C, LOC286094, LINC01128, ZFAT-AS1, IL32, LOC100129104, PTK2, TRAPPC9, FLJ45872, SNORD115-6, SNORD115-7, SNORD115-8, SNORD115-4, SNORD115-5, LOC284600, CORT, B3GALT6, TMEM240, INTS11, DVL1, TAS1R3, CPTP,
LOC148413, MRPL20, AURKAIP1, CCNL2, CA6, SDF4, UBE2J2, C1QTNF12, TNFRSF4, TNFRSF18, SAMD11, LOC100130417, NOC2L, KLHL17, PLEKHN1, PERM1, HES4, TTLL10-AS1, TTLL10, SSU72, MIR429, MIR200A, MIR200B, LOC100129476, TAS1R1,
ASAP1, LINC01342, CDK11B, MMP23B, MIR5194, ASAP1-IT1, ASAP1-IT2, MXRA8, CHRAC1, PRKCZ, LOC100506504, AGRN, ISG15, CCN4, SCNN1D, ACAP3, ATAD3A, VWA1, PUSL1, ANKRD65, TMEM278, CAMTA1, TG, GSDMC, SLA,
RNF223, MZF1, LOC100131691, NDRG1, FAAP20, ADCY8, LOC100507316, ZNF696, TOP1MT, GLI4, ZFP41, SLC35E2B, RER1, NRBP2, IQANK1, MAPK15, CCDC166, PLEC, MIR661, MROH1, ZNF623, ZNF707, GPAA1, MIR4664, LINC02878,
LY6S-AS1, SMPD5, SHARPIN, GRINA, EXOSC4, MAF1, PARP10, OPLAH, SPATC1, CYC1, SCRIB, SACK1H, MIR937, PUF60, WDR97, GFUS, HGH1, LY6E, NAPRT, LY6E-DT, EEF1D, GSDMD, SLURP1, THEM6, JRK,
LOC100288181, RPL8, ZNF34, ZNF251, MIR1302-7, PSCA, LY6K, ARC, ZC3H3, MAFA, MROH6, CYP11B2, LYPD2, LYNX1, PEX10, LY6D, CYP11B1, BOP1, H6PD, GML, PIK3CD, GPT, PPP1R16A, KIFC2, FOXH1,
SLC2A7, TIGD5, PYCR3, PIK3CD-AS1, SCX, SLC39A4, ZNF517, ZNF597, OR1F2P, OR1F1, ZNF200, IFT38, MEFV, NLRC3, LINC00921, C16orf90, TONSL, NAA60, CATSPERQ, MIR939, SLC52A2, MIR1234, CPSF1, ADCK5, FBXL6,
VPS28, ZFTRAF1, HSF1, DGAT1, SCRT1, ZNF263, LOC100129596, LOC100130027, RHPN1-AS1, ZNF7, RHPN1, MIR4251, PRDM16, ZNF250, COMMD5, SKI, FNDC10, MIB2, TTC34, HPYR1, CTNNBIP1, ZNF16, ZNF252P-AS1, TMED10P1, ZNF252P,
LOC100506022, C8orf33, TMEM201, HES5, PRXL2B, MMEL1, LOC115110, TNFRSF14, ZBTB48, PANK4, SLC25A33, LOC727721, MIR34A, GPR157, SLC2A5, PLCH2, HHLA1, OC90, GNB1, MIR30B, MIR30D, MIR151A, CYRIB, NOL9, TMEM52,
CALML6, ENO1-AS1, ENO1, KLHL21, MIR3686, PHF13, RERE, NADK, MIR1273D, UBE4B, CFAP74, LRRC24, LRRC14, SLC33A2, RECQL4, ARHGAP39, C8orf82, THAP3, GABRD, C1orf159, LINC00977, NPHP4, LZIC, RBP7, NMNAT1,
LOC100505887, MIR5697, ATAD3C, ATAD3B, LOC100129534, KHDRBS3, ZNF75A, TIGD7, OR2C1, MTRNR2L4, ZNF174, ZSCAN32, WRAP73, TPRG1L, MMP23A, SMIM1, MORN1, LINC01134, C1orf174, LRRC47, LOC284661, LINC01346, SLX4, TP73, TRAP1,
DNASE1, AJAP1, DNAJC11, DNAAF11, MIR551A, PRDM16-DT, MEGF6, ACTRT2, CCDC27, GFOD3P, ARHGEF16, DFFB, CEP104, CENPBD2P, EFR3A, MIR4252, TNFRSF25, ESPN, KCNAB2, SLC45A1, MIR4417, ACOT7, PLEKHG5, TMEM71, HES2,
PHF20L1, RPL22, MIR4689, PER3, VAMP3, CHD5, CDK11A, ERRFI1, PARK7, ICMT, SNORD115-9, RNF207, ICMT-DT, HES3, LOC100130071, GPR153, SLC35E2A, TNFRSF9, UTS2, SNORD115-3, LINC01192, CREBBP, CASZ1, SRRM2, OR5P2,
BTNL3, KIF1B, PELATON, MYT1, GHRHR, LINC01270, PMEPA1, TNS3, EPB41L1, TSHZ2, MYC, BCAS4, CIMIP1, PCK1, MIR4532, ZNF217, C20orf173, MIR3194, SPO11, RAE1, MTRNR2L3, MIR4325, LOC100291105, ATP9A, CEP250,
NPBWR2, BMP7, NFATC2, KCNG1, AEBP1, MIR4649, GCK, MYL7, POLD2, DBNL, GCNT7, POLM, PGAM2, RTF2, CASS4, CSTF1, FER1L4, ANKRD60, TFAP2C, FAM209B, FAM209A, LOC100130156, ERGIC3, AURKA, PEDS1,
MINDY4, SPAG4, CTCFL, SLCO4A1-AS1, SLCO4A1, NORAD, FLJ32154, BLCAP, AQP1, LOC79160, PVT1, APCDD1L-DT, MIR4756, INMT-MINDY4, RBM38, AAR2, LSM14B, PSMA7, NNAT, HOXA6, TAF4, SUMO1P1, HOXA7, OPRL1, HOXA-AS3,
YKT6, CNBD2, MIMS2, GDF5, LKAAEAR1, DLGAP4, GDF5-AS1, LOC100128310, CYP24A1, MIR296, MIR298, MIR1289-1, GNAS-AS1, SACK1C, EIF6, SALL4, HOXA11, HOXA10, HOXA10-HOXA9, MIR196B, HOXA10-AS, PEDS1-UBE2V1, TTI1, PFDN4, MMP24,
PP13004, BCAS1, CEBPB, MC3R, CPNE1, SS18L1, SNORD12C, SNORD12B, SNORD12, HOXA5, HOXA9, ZFAS1, LINC00489, MIR1257, KCNB1, HOXA11-AS, UQCC1, MOCS3, ADCYAP1R1, STMN3, NTSR1, RPRD1B, ZBP1, ADNP, SRC,
CAMK2B, CRHR2
